# ectodermal dysplasia 11A

Organism: Mus musculus
Source: Alliance of Genome Resources disease annotations
Evidence codes: IEA electronic annotation

A hypohidrotic ectodermal dysplasia that has material basis in heterozygous mutation in the EDARADD gene on chromosome 1q42-q43.

Associated genes (1):
- Edaradd (EDAR associated via death domain): implicated via orthology, IEA based on EDARADD (Hsa)

Identifier: DOID:0111653
Synonyms: ECTD11A; ectodermal dysplasia 11A, hypohidrotic/hair/tooth type, autosomal dominant; HED
Parent terms: is a autosomal dominant disease; is a hypohidrotic ectodermal dysplasia
